Kinase: TYRO3 (TYRO3 protein tyrosine kinase)
Species: Homo sapiens
Database: KEA3, Cheng.KSIN library
Content: kinase-substrate interactions compiled by Cheng and colleagues

Substrates (8):
BCL3 BMX CBL FGR PLCG1 PRKCD PRNP ZAP70
